Organism: Candida dubliniensis CD36
Source: Gene Ontology annotations
Aspect: molecular function
Evidence codes: IEA electronic annotation

Genes annotated directly (1):
- ARH2: enables, IEA

GO term: ferredoxin-NADP+ reductase activity
Catalysis of the reaction: 2 reduced [2Fe-2S]-[ferredoxin] + NADP+ + H+ = 2 oxidized [2Fe-2S]-[ferredoxin] + NADPH.
Identifier: GO:0004324
Synonyms: ferredoxin-NADP reductase activity
Parent terms: is a ferredoxin-[NAD(P)H] reductase activity
